PMC6883319 F6
Homo sapiens, Enrichr library PFOCR Pathways 2023

Study: PMC6883319
Set type: genes read from a pathway figure of a published paper
Resource: https://pfocr.wikipathways.org/

Genes (22):
AGTR1, CS, DEPTOR, EGF, EGFR, FKBP8, GHR, GSK3B, IL4, MAK, MAPK14, MAPKAPK2, MTOR, PDPK1, PLD2, PTMS, RAC1, TBC1D7, TELO2, TLR4, TRAF6, TTI1
